bile acid conjugation
Homo sapiens, Gene Ontology annotations

The process in which bile acids are covalently linked to taurine or glycine.

Identifier: GO:0002152
Parent terms: is a bile acid metabolic process
Aspect: biological process
Evidence codes: IDA direct assay; IEA electronic annotation

Genes annotated directly (1):
- BAAT (bile acid-CoA:amino acid N-acyltransferase): involved in, IDA PMID:12810727; IDA PMID:2037576; IDA PMID:8034703; IEA
